Organism: Homo sapiens
Source: SynGO expert annotations, shown on human orthologs

Genes annotated directly (3):
- DGKI (diacylglycerol kinase iota): (Intact tissue, Antibody, Electron Microscopy) PMID 21119615
- PHB1 (prohibitin 1): (Intact tissue, Antibody, Mass-spectrometry, Biochemical fractionation) PMID 23622064
- RIMS1 (regulating synaptic membrane exocytosis 1): (Cultured neurons, Genetic transformation, Super resolution, Whole-cell patch clamp) PMID 29606581

Synaptic term: extrinsic component of presynaptic active zone membrane
Identifier: GO:0098891
Parent terms: under presynaptic active zone membrane
